Phenotype: abnormal sciatic nerve morphology
Species: Mus musculus
Database: Mouse Genome Informatics, Mammalian Phenotype annotations of single-gene genotypes
Description: any structural anomaly of the nerve which originates in the lumbar and sacral spinal cord (L4 to S3) and supplies motor and sensory innervation to the lower extremity
Identifier: MP:0002651
Parent terms: is a abnormal spinal nerve morphology

Genes whose perturbation gives this phenotype (46):
- Apoe (apolipoprotein E): Apoe<tm1Unc>/Apoe<tm1Unc> PMID:9743578
- Nfasc (neurofascin): Nfasc<tm1.1Brp>/Nfasc<tm1.1Brp> PMID:16337912
- Lama4 (laminin, alpha 4): Lama4<tm1Ktry>/Lama4<tm1Ktry> PMID:15814800
- Rnd3 (Rho family GTPase 3): Rnd3<Gt(OST364657)Lex>/Rnd3<Gt(OST364657)Lex> PMID:21552537
- Serpine2 (serine (or cysteine) peptidase inhibitor, clade E, member 2): Serpine2<tm1Dmn>/Serpine2<tm1Dmn> PMID:17409231
- Pou3f1 (POU domain, class 3, transcription factor 1): Pou3f1<tm1Rsd>/Pou3f1<tm1Rsd> PMID:8698235; Pou3f1<tm1Mejr>/Pou3f1<tm1Mejr> PMID:8662541
- Mtmr2 (myotubularin related protein 2): Mtmr2<tm1.1Abol>/Mtmr2<tm1.1Abol> PMID:15557122
- Nrdc (nardilysin convertase): Nrdc<tm1Eiin>/Nrdc<tm1Eiin> PMID:19935654
- Vegfa (vascular endothelial growth factor A): Vegfa<tm2Pec>/Vegfa<tm2Pec> PMID:11381259
- Opa1 (OPA1, mitochondrial dynamin like GTPase): Opa1<tm1.1Geno>/Opa1<+> PMID:23250881
- Dst (dystonin): Dst<dt-27J>/Dst<dt-27J> PMID:12859670
- Adgrg6 (adhesion G protein-coupled receptor G6): Adgrg6<tm1Lex>/Adgrg6<tm1Lex> PMID:21613327
- Gars1 (glycyl-tRNA synthetase 1): Gars1<C201R>/Gars1<+> PMID:19470612
- Clp1 (CLP1, cleavage and polyadenylation factor I subunit): Clp1<tm1.1Pngr>/Clp1<tm1.1Pngr> PMID:23474986
- Lpin1 (lipin 1): Lpin1<fld>/Lpin1<fld> PMID:18559480; Lpin1<fld>/Lpin1<fld> PMID:2050689; Lpin1<20884>/Lpin1<20884> PMID:19793967; 1 more
- Pla2g6 (phospholipase A2, group VI): Pla2g6<tm1Tsu>/Pla2g6<tm1Tsu> PMID:18305254
- Rab18 (RAB18, member RAS oncogene family): Rab18<Gt(EUCE0233a03)Hmgu>/Rab18<Gt(EUCE0233a03)Hmgu> PMID:24764192
- Ngfr (nerve growth factor receptor (TNFR superfamily, member 16)): Ngfr<tm1Gdc>/Ngfr<tm1Gdc> PMID:11559852
- Vps54 (VPS54 GARP complex subunit): Vps54<wr>/Vps54<wr> PMID:4120487
- Sbf1 (SET binding factor 1): Sbf1<em1Frobi>/Sbf1<em1Frobi> PMID:34718573
- Lgi4 (leucine-rich repeat LGI family, member 4): Lgi4<clp>/Lgi4<clp> PMID:16341215; Lgi4<tm1Sjm>/Lgi4<tm1Sjm> PMID:21068328
- Gabbr1 (gamma-aminobutyric acid type B receptor subunit 1): Gabbr1<tm1Bet>/Gabbr1<tm1Bet> PMID:18206390
- Atp2b1 (ATPase, Ca++ transporting, plasma membrane 1): Atp2b1<Tg(Thy1-CHMP2B*)1Rene>/Atp2b1<+> PMID:27329763; Atp2b1<Tg(Thy1-CHMP2B*)1Rene>/Atp2b1<Tg(Thy1-CHMP2B*)1Rene> PMID:27329763
- Slc12a6 (solute carrier family 12, member 6): Slc12a6<tm1Dlp>/Slc12a6<tm1Dlp> PMID:12368912; Slc12a6<tm1Tjj>/Slc12a6<tm1Tjj> PMID:14532115; Slc12a6<tm1.1Garo>/Slc12a6<tm1.1Garo> PMID:22423107
- Large1 (LARGE xylosyl- and glucuronyltransferase 1): Large1<enr-Tg(MbpReg)36Pop>/Large1<enr-Tg(MbpReg)36Pop> PMID:7472477
- Ndrg1 (N-myc downstream regulated gene 1): Ndrg1<em1Lxli>/Ndrg1<em1Lxli> PMID:35708320
- Egr2 (early growth response 2): Egr2<tm1Pch>/Egr2<tm1Pch> PMID:7935840; Egr2<tm1Jmi>/Egr2<tm1Jmi> PMID:15695336; Egr2<tm2Jmi>/Egr2<tm2Jmi> PMID:19244508
- Dhtkd1 (dehydrogenase E1 and transketolase domain containing 1): Dhtkd1<tm1Zgwg>/Dhtkd1<tm1Zgwg> PMID:29661920
- Lmna (lamin A): Lmna<tm1Stw>/Lmna<tm1Stw> PMID:11799477
- Aire (autoimmune regulator): Aire<tm1Mand>/Aire<+> PMID:18414681
- Galc (galactosylceramidase): Galc<twi>/Galc<twi> PMID:12270695
- Ebf2 (early B cell factor 2): Ebf2<tm1Ggc>/Ebf2<tm1Ggc> PMID:12466206
- Cox6a1 (cytochrome c oxidase subunit 6A1): Cox6a1<tm1(KOMP)Wtsi>/Cox6a1<tm1(KOMP)Wtsi> PMID:25152455
- Folh1 (folate hydrolase 1): Folh1<tm1Nle>/Folh1<tm1Nle> PMID:16190866
- Cfap276 (cilia and flagella associated protein 276): Cfap276<em1Fuxi>/Cfap276<em1Fuxi> PMID:31199454; Cfap276<em1Fuxi>/Cfap276<+> PMID:31199454; Cfap276<em2.1Fuxi>/Cfap276<em2.1Fuxi> PMID:32592472
- Mdga2 (MAM domain containing glycosylphosphatidylinositol anchor 2): Mdga2<Tg(Prnp-PFN1*G118V)838Kiaei>/Mdga2<+> PMID:28040732
- Nefl (neurofilament, light polypeptide): Nefl<tm2.1Liem>/Nefl<+> PMID:25552649
- Sptbn4 (spectrin beta, non-erythrocytic 4): Sptbn4<tm1Msol>/Sptbn4<tm1Msol> PMID:15381686
- Scyl1 (SCY1-like 1 (S. cerevisiae)): Scyl1<tm1.1Spel>/Scyl1<tm1.1Spel> PMID:29437892
- Hspb8 (heat shock protein family B (small) member 8): Hspb8<tm1Vti>/Hspb8<tm1Vti> PMID:28780615; Hspb8<tm1Vti>/Hspb8<+> PMID:28780615
- Lpar1 (lysophosphatidic acid receptor 1): Lpar1<tm1Jch>/Lpar1<tm1Jch> PMID:11087877
- Rrm2b (ribonucleotide reductase M2 B (TP53 inducible)): Rrm2b<tm1Ynak>/Rrm2b<tm1Ynak> PMID:12858174
- Pcdha9 (protocadherin alpha 9): Pcdha9<em1Zhxu>/Pcdha9<em1Zhxu> PMID:38467605
- Mpz (myelin protein zero): Mpz<tm3.1Wra>/Mpz<tm3.1Wra> PMID:22689911; Mpz<tm3.1Wra>/Mpz<+> PMID:22689911
- Fig4 (FIG4 phosphoinositide 5-phosphatase): Fig4<plt1>/Fig4<plt1> PMID:17572665; Fig4<plt1>/Fig4<plt1> PMID:21655088
- Ngf (nerve growth factor): Ngf<tm1(NGF*)Cat>/Ngf<+> PMID:31685654
